GO term: extrinsic apoptotic signaling pathway
Species: Danio rerio
Database: Gene Ontology annotations
Description: The series of molecular signals in which a signal is conveyed from the cell surface to trigger the apoptotic death of a cell. The pathway starts with either a ligand binding to a cell surface receptor, or a ligand being withdrawn from a cell surface receptor (e.g. in the case of signaling by dependence receptors), and ends when the execution phase of apoptosis is triggered.
Identifier: GO:0097191
Synonyms: extrinsic apoptotic pathway; extrinsic apoptotic signalling pathway
Parent terms: is a cell surface receptor signaling pathway; is a apoptotic signaling pathway
Child terms with annotated genes: extrinsic apoptotic signaling pathway via death domain receptors (3); extrinsic apoptotic signaling pathway in absence of ligand (2)
Aspect: biological process
Evidence codes: IBA biological aspect of ancestor; IEA electronic annotation; ISS sequence or structural similarity

Genes annotated directly (5):
- bada (BCL2 associated agonist of cell death a): involved in, IBA
- fadd (Fas associated via death domain): involved in, IBA; IEA
- siva1 (SIVA1, apoptosis-inducing factor): involved in, IBA
- rnf41 (ring finger protein 41): involved in, ISS
- tradd (tnfrsf1a-associated via death domain): involved in, IBA

Further genes annotated to more specific terms (5):
tnfrsfa, dedd2, bcl2l16, bcl2b, casp8ap2
